Phenotype: adult olfactory receptor neuron Or47a
Species: Drosophila melanogaster
Database: FlyBase phenotype annotations (phenotypic class, or the anatomical structure affected)
Description: Adult olfactory receptor neuron (ORN) that expresses Or47a and Or33b (Benton et al., 2025). Its dendrite transduces signals from basiconic sensillum ab5 and it responds to esters (Benton et al., 2025). It innervates the antennal lobe glomerulus DM3 bilaterally, fasciculating with the antennal lobe commissure (Kaur et al., 2019). It develops from an Nba precursor (Benton et al., 2025). There are approximately 30 of these cells on each side (Grabe et al., 2016; Benton et al., 2025).
Identifier: FBbt:00067054
Synonyms: adult ORN Or47a; odorant receptor neuron DM3; odorant receptor neuron Or47a; ORN (Or47a); ORN ab5B; ORN_DM3
Parent terms: is a antennal olfactory receptor neuron of basiconic sensillum; is a bilateral antennal lobe receptor neuron

Genes whose perturbation gives this phenotype (4):
- Dscam1 (Down syndrome cell adhesion molecule 1): Dscam1<21> (somatic clone) PMID:30778062
- kug (kugelei): kug<ΔICD.3xGFP> PMID:39055932
- psidin (phagocyte signaling impaired): psidin<1> (somatic clone) PMID:23152593; psidin<IG978> (somatic clone) PMID:23152593
- Spt-I (Serine palmitoyltransferase subunit I): Spt-I<P1> (somatic clone) PMID:30778062
